# aminoacyl-tRNA deacylase activity

Organism: Sus scrofa
Source: Gene Ontology annotations
Aspect: molecular function
Evidence codes: IBA biological aspect of ancestor; IEA electronic annotation

The hydrolysis of an incorrectly aminoacylated tRNA.

Genes annotated directly (2):
- AARS1 (alanyl-tRNA synthetase 1): enables, IBA; IEA
- AARS2 (alanyl-tRNA synthetase 2, mitochondrial): enables, IBA

Genes annotated directly: enables, IEA (11):
AARSD1, DTD1, DTD2, IARS1, IARS2, LARS1, LARS2, LOC100514282, TARS2, VARS1, VARS2

Identifier: GO:0002161
Synonyms: aminoacyl-tRNA editing activity
Parent terms: is a carboxylic ester hydrolase activity; is a catalytic activity, acting on a tRNA; is a deacylase activity
Child terms with annotated genes: Ser-tRNA(Ala) deacylase activity (2); D-aminoacyl-tRNA deacylase activity (2); Ala-tRNA(Thr) deacylase activity (1)
